GO term: developmental process
Species: Gallus gallus
Database: Gene Ontology annotations
Description: A biological process whose specific outcome is the progression of an integrated living unit: an anatomical structure (which may be a subcellular structure, cell, tissue, or organ), or organism over time from an initial condition to a later condition.
Identifier: GO:0032502
Parent terms: is a biological_process
Child terms with annotated genes: developmental process involved in reproduction (247); anatomical structure morphogenesis (939); developmental maturation (82); developmental induction (8); dedifferentiation (3); anatomical structure arrangement (7); developmental growth (103); anatomical structure formation involved in morphogenesis (370); anatomical structure development (2228); cellular developmental process (1549); anatomical structure regression (5); maintenance of cell number (35)
Aspect: biological process
Further genes annotated only to more specific terms: 2431
Evidence codes: IBA biological aspect of ancestor; IEA electronic annotation; ISS sequence or structural similarity

Genes annotated directly (1):
- COLEC11 (collectin subfamily member 11): involved in, ISS

Genes annotated directly: involved in, IEA (18):
- CHRDL1 (chordin like 1)
- CHRDL2 (chordin like 2)
- CUL4A (cullin 4A)
- HEY1 (hes related family bHLH transcription factor with YRPW motif 1)
- HEY2 (hes related family bHLH transcription factor with YRPW motif 2)
- HEYL (hes related family bHLH transcription factor with YRPW motif like)
- IL11RA (interleukin 11 receptor subunit alpha)
- MAST2 (microtubule associated serine/threonine kinase 2)
- NSRP1 (nuclear speckle splicing regulatory protein 1)
- P40666
- P40667
- PNLDC1 (PARN like, ribonuclease domain containing 1)
- PPARGC1A (PPARG coactivator 1 alpha)
- RB1 (RB transcriptional corepressor 1)
- SOCS1 (suppressor of cytokine signaling 1)
- SOX21 (SRY-box 21)
- TBX4 (T-box 4)
- TBX5 (T-box 5)

Genes annotated directly: involved in, IBA (15):
A0A8V0YNT0, LOC112532818, A0A8V0ZAS3, A0A8V0XXN0, TWIST1, TCF15, PTF1A, COMT, MKKS, A0A8V0XWH3, LRTOMT, TCF24, FERD3L, SLC7A6OS, SCX
